Organism: Homo sapiens
Source: Harmonizome dataset DisGeNET Gene-Disease Associations
Set type: disease
Association: gene-disease associations curated from genetic association studies
Measurement: genetic association by data aggregation from genome-wide association and other genetic association studies

Genes (33):
- CBLIF (cobalamin binding intrinsic factor)
- CEP126 (centrosomal protein 126)
- INS (insulin)
- SLC35A2 (solute carrier family 35 member A2)
- PTPN22 (protein tyrosine phosphatase non-receptor type 22)
- CPLANE1 (ciliogenesis and planar polarity effector complex subunit 1)
- PDX1 (pancreatic and duodenal homeobox 1)
- CHRNE (cholinergic receptor nicotinic epsilon subunit)
- IKZF1 (IKAROS family zinc finger 1)
- GCK (glucokinase)
- PADI4 (peptidyl arginine deiminase 4)
- CHAT (choline O-acetyltransferase)
- RAI1 (retinoic acid induced 1)
- CD244 (CD244 molecule)
- PIK3R1 (phosphoinositide-3-kinase regulatory subunit 1)
- NFKBIL1 (NFKB inhibitor like 1)
- MPZ (myelin protein zero)
- PMP22 (peripheral myelin protein 22)
- KCNJ11 (potassium inwardly rectifying channel subfamily J member 11)
- COLQ (collagen like tail subunit of asymmetric acetylcholinesterase)
- IL10 (interleukin 10)
- MPO (myeloperoxidase)
- ATP6AP1 (ATPase H+ transporting accessory protein 1)
- ABCC8 (ATP binding cassette subfamily C member 8)
- GFPT1 (glutamine--fructose-6-phosphate transaminase 1)
- SLC22A4 (solute carrier family 22 member 4)
- CIITA (class II major histocompatibility complex transactivator)
- TLR2 (toll like receptor 2)
- MPV17 (mitochondrial inner membrane protein MPV17)
- SKIC3 (SKI3 subunit of superkiller complex)
- GJB2 (gap junction protein beta 2)
- DOK7 (docking protein 7)
- GH1 (growth hormone 1)

Set: Abnormality Of The Immune System
An abnormality of the immune system. (Human Phenotype Ontology, HP_0002715)
Link: https://www.disgenet.org/browser/0/1/0/C4021753
